GO term: nucleobase-containing compound kinase activity
Species: Gallus gallus
Database: Gene Ontology annotations
Description: Catalysis of the transfer of a phosphate group, usually from ATP or GTP, to a nucleobase, nucleoside, nucleotide or polynucleotide substrate.
Identifier: GO:0019205
Parent terms: is a kinase activity
Child terms with annotated genes: nucleoside diphosphate kinase activity (14); deoxynucleoside kinase activity (6); nucleoside kinase activity (5); nucleoside triphosphate adenylate kinase activity (2); deoxynucleoside phosphate kinase activity, ATP as phosphate donor (6); nucleoside monophosphate kinase activity (12); nucleoside phosphotransferase activity (1); polynucleotide 5'-hydroxyl-kinase activity (3)
Aspect: molecular function
Evidence codes: IEA electronic annotation

Genes annotated directly: enables, IEA (9):
AK1, AK2, AK3, AK4, AK5, AK7, AK8, AK9, CMPK1

Further genes annotated to more specific terms (26):
A0A8V0XCV0, A0A8V1ACL2, ADK, AK6, CLP1, CMPK2, DCK, DCK2, DGUOK, DTYMK, LOC776992, N4BP2, NME1, NME2, NME3, NME5, NME6, NME7, NME8, NOL9, NT5C2, TK1, TK2, UCK1, UCK2,
UCKL1
